CREB1 (cAMP responsive element binding protein 1) (part 4 of 5)
Homo sapiens, TFLink, small- and large-scale evidence

Targets, continued:
PHGDH, PHIP, PHKA1, PHKA2, PHKB, PHKG1, PHKG2, PHLDA1, PHLDA2, PHLDA3, PHLDB1, PHLDB2, PHLDB3, PHLPP1, PHLPP2, PHOSPHO1, PHOSPHO2, PHOX2B, PHPT1, PHRF1, PHTF1, PHTF2, PHYH, PHYHD1, PHYHIP,
PHYHIPL, PHYKPL, PI16, PI4K2A, PI4K2B, PI4KA, PI4KB, PIANP, PIAS1, PIAS2, PIAS3, PIAS4, PIBF1, PICALM, PICK1, PIDD1, PIERCE1, PIERCE2, PIEZO1, PIEZO2, PIF1, PIGA, PIGB, PIGBOS1, PIGC,
PIGF, PIGG, PIGH, PIGK, PIGL, PIGM, PIGN, PIGO, PIGP, PIGQ, PIGR, PIGS, PIGT, PIGU, PIGV, PIGW, PIGX, PIGY, PIGZ, PIH1D1, PIH1D2, PIK3AP1, PIK3C2A, PIK3C2B, PIK3C2G,
PIK3C3, PIK3CA, PIK3CB, PIK3CD, PIK3CG, PIK3IP1, PIK3R1, PIK3R2, PIK3R3, PIK3R4, PIK3R5, PIK3R6, PIKFYVE, PILRA, PILRB, PIM1, PIM2, PIM3, PIMREG, PIN1, PIN4, PINK1, PINLYP, PINX1, PIP4K2A,
PIP4K2B, PIP4K2C, PIP4P1, PIP4P2, PIP5K1A, PIP5K1B, PIP5K1C, PIP5KL1, PIPOX, PIR, PISD, PITHD1, PITPNA, PITPNB, PITPNC1, PITPNM1, PITPNM2, PITPNM3, PITRM1, PITX1, PITX2, PITX3, PIWIL2, PIWIL4, PJA1,
PJA2, PJVK, PKD1, PKD1L2, PKD2, PKD2L2, PKDCC, PKHD1, PKHD1L1, PKIA, PKIB, PKIG, PKLR, PKM, PKMYT1, PKN1, PKN2, PKN3, PKNOX1, PKNOX2, PKP1, PKP2, PKP3, PKP4, PLA2G12A,
PLA2G12B, PLA2G15, PLA2G2A, PLA2G2E, PLA2G2F, PLA2G3, PLA2G4A, PLA2G4B, PLA2G4C, PLA2G4D, PLA2G4F, PLA2G6, PLA2G7, PLA2R1, PLAA, PLAAT1, PLAAT2, PLAAT3, PLAAT4, PLAAT5, PLAC1, PLAC8, PLAC9, PLAG1, PLAGL1,
PLAGL2, PLAT, PLAU, PLAUR, PLBD1, PLBD2, PLCB1, PLCB2, PLCB3, PLCB4, PLCD1, PLCD3, PLCD4, PLCE1, PLCG1, PLCG2, PLCH1, PLCH2, PLCL1, PLCL2, PLCXD1, PLCXD2, PLCXD3, PLCZ1, PLD1,
PLD2, PLD3, PLD5, PLD6, PLEC, PLEK, PLEK2, PLEKHA1, PLEKHA2, PLEKHA3, PLEKHA4, PLEKHA5, PLEKHA6, PLEKHA7, PLEKHA8, PLEKHB1, PLEKHB2, PLEKHD1, PLEKHF1, PLEKHF2, PLEKHG1, PLEKHG2, PLEKHG3, PLEKHG4, PLEKHG4B,
PLEKHG5, PLEKHG6, PLEKHG7, PLEKHH1, PLEKHH2, PLEKHH3, PLEKHJ1, PLEKHM1, PLEKHM2, PLEKHM3, PLEKHN1, PLEKHO1, PLEKHO2, PLEKHS1, PLG, PLGRKT, PLIN1, PLIN2, PLIN3, PLIN4, PLIN5, PLK1, PLK2, PLK3, PLK4,
PLK5, PLLP, PLN, PLOD1, PLOD2, PLOD3, PLP2, PLPBP, PLPP1, PLPP2, PLPP3, PLPP4, PLPP5, PLPP6, PLPP7, PLPPR1, PLPPR2, PLPPR3, PLPPR5, PLRG1, PLS1, PLS3, PLSCR1, PLSCR2, PLSCR3,
PLSCR4, PLSCR5, PLTP, PLVAP, PLXDC1, PLXDC2, PLXNA2, PLXNA3, PLXNB1, PLXNB2, PLXNB3, PLXNC1, PLXND1, PM20D1, PM20D2, PMAIP1, PMEL, PMEPA1, PMF1, PMFBP1, PML, PMM1, PMM2, PMP2, PMP22,
PMPCA, PMPCB, PMS1, PMS2, PMVK, PNCK, PNISR, PNKD, PNKP, PNLDC1, PNLIPRP1, PNLIPRP2, PNMA1, PNMA3, PNMA5, PNMA6E, PNMA8A, PNMA8B, PNMA8C, PNMT, PNN, PNO1, PNOC, PNP, PNPLA1,
PNPLA2, PNPLA3, PNPLA4, PNPLA5, PNPLA6, PNPLA7, PNPLA8, PNPO, PNPT1, PNRC1, PNRC2, POC1A, POC1B, POC1B-GALNT4, POC5, PODNL1, PODXL, PODXL2, POF1B, POFUT1, POFUT2, POFUT3, POFUT4, POGK, POGLUT1,
POGLUT2, POGLUT3, POGZ, POLA1, POLA2, POLB, POLD1, POLD2, POLD3, POLD4, POLDIP2, POLDIP3, POLE, POLE2, POLE3, POLE4, POLG, POLG2, POLH, POLI, POLK, POLL, POLM, POLN, POLQ,
POLR1A, POLR1B, POLR1C, POLR1D, POLR1E, POLR1F, POLR1G, POLR1H, POLR2A, POLR2B, POLR2C, POLR2D, POLR2E, POLR2F, POLR2G, POLR2H, POLR2I, POLR2J, POLR2J2, POLR2J3, POLR2K, POLR2L, POLR2M, POLR3A, POLR3B,
POLR3C, POLR3D, POLR3E, POLR3F, POLR3G, POLR3GL, POLR3H, POLR3K, POLRMT, POM121, POM121C, POM121L2, POMC, POMGNT1, POMGNT2, POMK, POMP, POMT1, POMT2, POMZP3, PON2, PON3, POP1, POP4, POP5,
POP7, POPDC1, POPDC2, POPDC3, POR, PORCN, POT1, POTEF, POU1F1, POU2AF1, POU2AF3, POU2F1, POU2F2, POU2F3, POU3F1, POU3F2, POU3F3, POU3F4, POU4F1, POU4F2, POU4F3, POU5F1, POU6F1, POU6F2, PPA1,
PPA2, PPAN, PPARA, PPARD, PPARG, PPARGC1A, PPARGC1B, PPAT, PPCDC, PPCS, PPDPF, PPEF1, PPEF2, PPFIA1, PPFIA2, PPFIA3, PPFIA4, PPFIBP1, PPFIBP2, PPHLN1, PPIA, PPIB, PPIC, PPID, PPIE,
PPIF, PPIG, PPIH, PPIL1, PPIL2, PPIL3, PPIL4, PPIL6, PPIP5K2, PPL, PPM1A, PPM1B, PPM1D, PPM1E, PPM1F, PPM1G, PPM1H, PPM1J, PPM1K, PPM1L, PPM1M, PPM1N, PPME1, PPOX, PPP1CA,
PPP1CB, PPP1CC, PPP1R10, PPP1R11, PPP1R12A, PPP1R12B, PPP1R12C, PPP1R13B, PPP1R13L, PPP1R14A, PPP1R14B, PPP1R14C, PPP1R15A, PPP1R15B, PPP1R16A, PPP1R16B, PPP1R18, PPP1R1B, PPP1R1C, PPP1R2, PPP1R21, PPP1R26, PPP1R2C, PPP1R35, PPP1R36,
PPP1R37, PPP1R3B, PPP1R3C, PPP1R3D, PPP1R3E, PPP1R3F, PPP1R3G, PPP1R42, PPP1R7, PPP1R8, PPP1R9A, PPP1R9B, PPP2CA, PPP2CB, PPP2R1A, PPP2R1B, PPP2R2A, PPP2R2B, PPP2R2C, PPP2R2D, PPP2R3A, PPP2R3B, PPP2R3C, PPP2R5A, PPP2R5B,
PPP2R5C, PPP2R5D, PPP2R5E, PPP3CA, PPP3CB, PPP3CC, PPP3R1, PPP4C, PPP4R1, PPP4R2, PPP4R3A, PPP4R3B, PPP4R4, PPP5C, PPP5D1P, PPP6C, PPP6R1, PPP6R2, PPP6R3, PPRC1, PPT1, PPT2, PPTC7, PPWD1, PPY,
PQBP1, PRAC1, PRAC2, PRADC1, PRAF2, PRAG1, PRAME, PRAP1, PRB3, PRB4, PRC1, PRCC, PRCD, PRCP, PRDM1, PRDM10, PRDM11, PRDM12, PRDM13, PRDM14, PRDM15, PRDM16, PRDM2, PRDM4, PRDM5,
PRDM6, PRDM8, PRDM9, PRDX1, PRDX2, PRDX3, PRDX4, PRDX5, PRDX6, PREB, PRELID1, PRELID2, PRELID3A, PRELID3B, PRELP, PREP, PREPL, PREX1, PREX2, PRG4, PRH1, PRICKLE1, PRICKLE2, PRICKLE3, PRICKLE4,
PRIM1, PRIM2, PRIMA1, PRIMPOL, PRKAA1, PRKAA2, PRKAB1, PRKAB2, PRKACA, PRKACB, PRKAG1, PRKAG2, PRKAR1A, PRKAR1B, PRKAR2A, PRKAR2B, PRKCA, PRKCB, PRKCD, PRKCE, PRKCG, PRKCH, PRKCI, PRKCQ, PRKCSH,
PRKCZ, PRKD1, PRKD2, PRKD3, PRKDC, PRKG1, PRKG2, PRKN, PRKRA, PRKRIP1, PRKX, PRL, PRLH, PRLHR, PRLR, PRM1, PRM3, PRMT1, PRMT2, PRMT2IP, PRMT3, PRMT5, PRMT6, PRMT7, PRMT8,
PRMT9, PRND, PRNP, PRNT, PROC, PROCA1, PROCR, PRODH2, PROK1, PROK2, PROKR1, PROKR2, PROM1, PROM2, PROP1, PRORP, PROS1, PROSER1, PROSER2, PROSER3, PROX1, PROX2, PROZ, PRP4K, PRPF18,
PRPF19, PRPF3, PRPF31, PRPF38A, PRPF38B, PRPF39, PRPF4, PRPF40A, PRPF40B, PRPF6, PRPF8, PRPH, PRPS1, PRPS1L1, PRPS2, PRPSAP1, PRPSAP2, PRR11, PRR12, PRR13, PRR14, PRR14L, PRR15, PRR15L, PRR16,
PRR18, PRR19, PRR20D, PRR27, PRR29, PRR3, PRR34, PRR35, PRR36, PRR4, PRR5, PRR5-ARHGAP8, PRR5L, PRR7, PRRC1, PRRC2A, PRRC2B, PRRC2C, PRRG1, PRRG2, PRRG3, PRRG4, PRRT1, PRRT1B, PRRT2,
PRRT3, PRRT4, PRRX1, PRRX2, PRSS12, PRSS16, PRSS2, PRSS22, PRSS23, PRSS27, PRSS3, PRSS35, PRSS36, PRSS45P, PRSS48, PRSS50, PRSS51, PRSS56, PRSS8, PRTFDC1, PRTG, PRUNE1, PRUNE2, PRX, PRXL2A,
PRXL2B, PRXL2C, PSAP, PSAPL1, PSAT1, PSCA, PSD, PSD3, PSD4, PSEN1, PSEN2, PSENEN, PSG6, PSG8, PSIP1, PSKH1, PSKH2, PSMA1, PSMA2, PSMA3, PSMA4, PSMA5, PSMA6, PSMA7, PSMB1,
PSMB10, PSMB2, PSMB3, PSMB4, PSMB5, PSMB6, PSMB7, PSMB8, PSMB9, PSMC1, PSMC2, PSMC3, PSMC3IP, PSMC4, PSMC5, PSMC6, PSMD1, PSMD10, PSMD11, PSMD12, PSMD13, PSMD14, PSMD2, PSMD3, PSMD4,
PSMD5, PSMD6, PSMD7, PSMD8, PSMD9, PSME1, PSME2, PSME3, PSME3IP1, PSME4, PSMF1, PSMG1, PSMG2, PSMG3, PSMG4, PSORS1C1, PSORS1C2, PSPC1, PSPH, PSRC1, PSTK, PSTPIP1, PSTPIP2, PTAFR, PTAR1,
PTBP1, PTBP2, PTBP3, PTCD1, PTCD2, PTCD3, PTCH1, PTCH2, PTCHD4, PTDSS1, PTDSS2, PTEN, PTER, PTGDR, PTGDR2, PTGDS, PTGER1, PTGER2, PTGER3, PTGER4, PTGES, PTGES2, PTGES3, PTGES3L, PTGFR,
PTGFRN, PTGIS, PTGR1, PTGR2, PTGR3, PTGS1, PTGS2, PTH, PTH1R, PTH2R, PTHLH, PTK2, PTK2B, PTK6, PTK7, PTMA, PTMS, PTOV1, PTP4A1, PTP4A2, PTP4A3, PTPA, PTPDC1, PTPMT1, PTPN1,
PTPN11, PTPN12, PTPN13, PTPN14, PTPN18, PTPN2, PTPN20, PTPN21, PTPN22, PTPN23, PTPN3, PTPN4, PTPN6, PTPN7, PTPN9, PTPRA, PTPRB, PTPRC, PTPRD, PTPRE, PTPRF, PTPRG, PTPRH, PTPRJ, PTPRK,
PTPRM, PTPRN, PTPRN2, PTPRO, PTPRQ, PTPRR, PTPRS, PTPRU, PTPRZ1, PTRH1, PTRH2, PTRHD1, PTS, PTTG1, PTTG1IP, PTTG2, PUDP, PUF60, PUM1, PUM2, PUM3, PURA, PURB, PURG, PUS1,
PUS10, PUS3, PUS7, PUS7L, PUSL1, PVALB, PVALEF, PVR, PVRIG, PWP1, PWP2, PWWP2A, PWWP2B, PWWP3A, PWWP3B, PXDC1, PXDN, PXDNL, PXK, PXMP2, PXMP4, PXN, PXT1, PXYLP1, PYCARD,
PYCR1, PYCR2, PYCR3, PYDC2, PYGB, PYGL, PYGM, PYGO1, PYGO2, PYM1, PYROXD1, PYROXD2, PYURF, PYY, PZP, QARS1, QDPR, QKI, QNG1, QPCT, QPCTL, QPRT, QRFP, QRFPR, QRICH1,
QRICH2, QRSL1, QSER1, QSOX1, QSOX2, QTGAL, QTMAN, QTRT1, QTRT2, R3HCC1, R3HCC1L, R3HDM1, R3HDM2, R3HDM4, R3HDML, RAB10, RAB11A, RAB11B, RAB11FIP1, RAB11FIP2, RAB11FIP3, RAB11FIP4, RAB11FIP5, RAB12, RAB13,
RAB14, RAB15, RAB17, RAB18, RAB19, RAB1A, RAB1B, RAB20, RAB21, RAB22A, RAB23, RAB24, RAB25, RAB26, RAB27A, RAB27B, RAB28, RAB29, RAB2A, RAB2B, RAB30, RAB31, RAB32, RAB33A, RAB33B,
RAB34, RAB35, RAB36, RAB37, RAB39A, RAB39B, RAB3A, RAB3B, RAB3C, RAB3D, RAB3GAP1, RAB3GAP2, RAB3IL1, RAB3IP, RAB40B, RAB40C, RAB42, RAB43, RAB4A, RAB4B, RAB5A, RAB5B, RAB5C, RAB5IF, RAB6A,
RAB6B, RAB6C, RAB6D, RAB7A, RAB7B, RAB8A, RAB8B, RAB9A, RAB9B, RABAC1, RABEP1, RABEP2, RABEPK, RABGAP1, RABGAP1L, RABGEF1, RABGGTA, RABGGTB, RABIF, RABL2A, RABL2B, RABL3, RABL6, RAC1, RAC3,
RACGAP1, RACK1, RAD1, RAD17, RAD18, RAD21, RAD21L1, RAD23A, RAD23B, RAD50, RAD51, RAD51AP1, RAD51AP2, RAD51B, RAD51C, RAD51D, RAD52, RAD54B, RAD54L, RAD9A, RAD9B, RADIL, RADX, RAE1, RAET1E,
RAET1G, RAET1L, RAF1, RAG1, RAG2, RAI1, RAI14, RAI2, RALA, RALB, RALBP1, RALGAPA1, RALGAPA2, RALGAPB, RALGDS, RALGPS1, RALGPS2, RALY, RALYL, RAMAC, RAMP1, RAMP2, RAN, RANBP1, RANBP10,
RANBP17, RANBP2, RANBP3, RANBP3L, RANBP6, RANBP9, RANGAP1, RANGRF, RAP1A, RAP1B, RAP1GAP, RAP1GAP2, RAP1GDS1, RAP2A, RAP2B, RAP2C, RAPGEF1, RAPGEF2, RAPGEF3, RAPGEF4, RAPGEF5, RAPGEF6, RAPGEFL1, RAPH1, RARA,
RARB, RARG, RARRES1, RARRES2, RARS1, RARS2, RASA1, RASA2, RASA3, RASA4, RASAL1, RASAL2, RASAL3, RASD1, RASD2, RASEF, RASGEF1A, RASGEF1B, RASGEF1C, RASGRF1, RASGRF2, RASGRP1, RASGRP2, RASGRP3, RASGRP4,
RASIP1, RASL10A, RASL10B, RASL11A, RASL11B, RASL12, RASSF1, RASSF10, RASSF2, RASSF3, RASSF4, RASSF5, RASSF6, RASSF7, RASSF8, RASSF9, RAVER1, RAVER2, RAX, RB1, RB1CC1, RBAK, RBAK-RBAKDN, RBBP4, RBBP5,
RBBP6, RBBP7, RBBP8, RBBP8NL, RBBP9, RBCK1, RBFA, RBFOX2, RBFOX3, RBIS, RBKS, RBL1, RBL2, RBM10, RBM11, RBM12, RBM12B, RBM14, RBM15, RBM15B, RBM17, RBM18, RBM19, RBM20, RBM22,
RBM23, RBM24, RBM25, RBM26, RBM27, RBM28, RBM3, RBM33, RBM34, RBM38, RBM39, RBM4, RBM41, RBM42, RBM43, RBM45, RBM47, RBM48, RBM4B, RBM5, RBM6, RBM7, RBM8A, RBMS1, RBMS2,
RBMS3, RBMX, RBMX2, RBMXL1, RBMXL3, RBP1, RBP2, RBP3, RBP4, RBP5, RBP7, RBPJ, RBPJL, RBPMS, RBPMS2, RBSN, RBX1, RC3H1, RC3H2, RCAN1, RCAN2, RCAN3, RCBTB1, RCBTB2, RCC1,
RCC1L, RCC2, RCCD1, RCE1, RCHY1, RCL1, RCN1, RCN2, RCN3, RCOR1, RCOR2, RCOR3, RCSD1, RCVRN, RD3, RD3L, RDH10, RDH11, RDH13, RDH14, RDH5, RDM1, RDX, REC114, REC8,
RECK, RECQL, RECQL4, RECQL5, REDIC1, REELD1, REEP1, REEP2, REEP3, REEP4, REEP5, REEP6, REG4, REL, RELA, RELB, RELCH, RELL1, RELL2, RELN, RELT, REM1, REM2, REN, REPIN1,
REPS1, REPS2, RER1, RERE, RERG, RERGL, RESF1, RESP18, REST, RETN, RETREG1, RETREG2, RETREG3, RETSAT, REV1, REV3L, REX1BD, REXO1, REXO2, REXO4, REXO5, RFC1, RFC2, RFC3, RFC4,
RFC5, RFESD, RFFL, RFK, RFLNA, RFLNB, RFNG, RFPL2, RFPL3, RFT1, RFTN1, RFWD3, RFX1, RFX2, RFX3, RFX4, RFX5, RFX6, RFX7, RFXANK, RFXAP, RGCC, RGL1, RGL2, RGL3,
RGL4, RGMA, RGMB, RGN, RGP1, RGPD1, RGPD2, RGPD8, RGR, RGS1, RGS10, RGS11, RGS12, RGS14, RGS16, RGS17, RGS19, RGS2, RGS20, RGS22, RGS3, RGS4, RGS5, RGS6, RGS7,
RGS7BP, RGS9, RGS9BP, RGSL1, RHAG, RHBDD1, RHBDD2, RHBDD3, RHBDF1, RHBDF2, RHBDL1, RHBDL2, RHBDL3, RHBG, RHCE, RHCG, RHEB, RHEBL1, RHEX, RHNO1, RHOA, RHOB, RHOBTB1, RHOBTB2, RHOBTB3,
RHOC, RHOD, RHOF, RHOG, RHOH, RHOJ, RHOQ, RHOT1, RHOT2, RHOU, RHOV, RHPN1, RHPN2, RIBC1, RIBC2, RIC1, RIC3, RIC8A, RIC8B, RICTOR, RIDA, RIF1, RIGI, RIIAD1, RILP,
RILPL1, RILPL2, RIMKLA, RIMKLB, RIMOC1, RIMS1, RIMS2, RIMS3, RIMS4, RIN1, RIN2, RIN3, RING1, RINL, RINT1, RIOK1, RIOK2, RIOK3, RIOX1, RIOX2, RIPK1, RIPK2, RIPK4, RIPOR1, RIPOR2,
RIPOR3, RIPPLY2, RIPPLY3, RIT1, RITA1, RLBP1, RLF, RLIG1, RLIM, RLN1, RLN2, RMC1, RMDN1, RMDN2, RMDN3, RMI1, RMI2, RMND1, RMND5A, RMND5B, RMP64, RNASE11, RNASE2, RNASE4, RNASE6,
RNASE7, RNASE8, RNASEH1, RNASEH2A, RNASEH2B, RNASEH2C, RNASEK, RNASEK-C17orf49, RNASEL, RNASET2, RND1, RND2, RND3, RNF10, RNF103, RNF11, RNF111, RNF113A, RNF114, RNF115, RNF121, RNF122, RNF123, RNF125, RNF126,
RNF128, RNF13, RNF130, RNF135, RNF138, RNF139, RNF14, RNF141, RNF144A, RNF144B, RNF145, RNF146, RNF148, RNF149, RNF150, RNF151, RNF152, RNF157, RNF166, RNF167, RNF168, RNF169, RNF17, RNF170, RNF175,
RNF180, RNF181, RNF183, RNF185, RNF186, RNF187, RNF19A, RNF19B, RNF2, RNF20, RNF207, RNF208, RNF212, RNF212B, RNF213, RNF214, RNF215, RNF216, RNF217, RNF220, RNF222, RNF223, RNF224, RNF225, RNF227,
RNF24, RNF25, RNF26, RNF31, RNF32, RNF34, RNF38, RNF39, RNF4, RNF40, RNF41, RNF43, RNF44, RNF5, RNF6, RNF7, RNF8, RNFT1, RNFT2, RNGTT, RNH1, RNLS, RNMT, RNPC3, RNPEP,
RNPEPL1, RNPS1, RO60, ROBO1, ROBO2, ROBO3, ROBO4, ROCK1, ROCK2, ROGDI, ROM1, ROMO1, ROPN1L, ROR1, ROR2, RORA, RORB, RORC, RP1, RP1L1, RP2, RP9, RPA1, RPA2, RPA3,
RPAIN, RPAP1, RPAP2, RPAP3, RPE, RPEL1, RPF1, RPF2, RPGR, RPGRIP1, RPGRIP1L, RPH3A, RPH3AL, RPIA, RPL10, RPL10A, RPL10L, RPL11, RPL12, RPL13, RPL13A, RPL14, RPL15, RPL17, RPL17-C18orf32,
RPL18, RPL18A, RPL19, RPL21, RPL22, RPL22L1, RPL23, RPL23A, RPL24, RPL26, RPL26L1, RPL27, RPL27A, RPL28, RPL29, RPL3, RPL30, RPL31, RPL32, RPL34, RPL35, RPL35A, RPL36, RPL36A, RPL36A-HNRNPH2,
RPL36AL, RPL37, RPL37A, RPL38, RPL39, RPL39L, RPL3L, RPL4, RPL41, RPL5, RPL6, RPL7, RPL7A, RPL7L1, RPL8, RPL9, RPLP0, RPLP1, RPLP2, RPN1, RPN2, RPP14, RPP21, RPP25, RPP25L,
RPP30, RPP38, RPP40, RPRD1A, RPRD1B, RPRD2, RPRM, RPRML, RPS10, RPS10-NUDT3, RPS11, RPS12, RPS13, RPS14, RPS15, RPS15A, RPS16, RPS17, RPS18, RPS19, RPS19BP1, RPS2, RPS20, RPS21, RPS23,
RPS24, RPS25, RPS26, RPS27, RPS27A, RPS27AP5, RPS27L, RPS28, RPS29, RPS3, RPS3A, RPS4X, RPS4Y1, RPS5, RPS6, RPS6KA1, RPS6KA2, RPS6KA3, RPS6KA4, RPS6KA5, RPS6KA6, RPS6KB1, RPS6KB2, RPS6KC1, RPS6KL1,
RPS7, RPS8, RPS9, RPSA, RPTOR, RPUSD1, RPUSD2, RPUSD3, RPUSD4, RRAD, RRAGA, RRAGB, RRAGC, RRAGD, RRAS, RRAS2, RRBP1, RREB1, RRH, RRM1, RRM2, RRM2B, RRN3, RRP1, RRP12,
RRP15, RRP1B, RRP36, RRP7A, RRP8, RRP9, RRS1, RSAD1, RSAD2, RSBN1, RSBN1L, RSF1, RSKR, RSL1D1, RSL24D1, RSPH1, RSPH14, RSPH3, RSPH4A, RSPH6A, RSPH9, RSPO1, RSPO2, RSPO3, RSPO4,
RSPRY1, RSRC1, RSRC2, RSRP1, RSU1, RTBDN, RTCA, RTCB, RTEL1, RTEL1-TNFRSF6B, RTF1, RTF2, RTKN, RTKN2, RTL10, RTL5, RTL6, RTL8A, RTL8B, RTL8C, RTL9, RTN1, RTN2, RTN3, RTN4,
RTN4IP1, RTN4R, RTN4RL1, RTN4RL2, RTP3, RTRAF, RTTN, RUBCN, RUBCNL, RUFY1, RUFY2, RUFY3, RUFY4, RUMY1, RUMY2, RUNDC1, RUNDC3A, RUNDC3B, RUNX1, RUNX1T1, RUNX2, RUNX3, RUSC1, RUSC2, RUSF1,
RUVBL1, RUVBL2, RWDD1, RWDD2A, RWDD2B, RWDD3, RWDD4, RXFP3, RXFP4, RXRA, RXRB, RXRG, RXYLT1, RYBP, RYK, RYR1, RYR2, RYR3, S100A1, S100A10, S100A11, S100A12, S100A13, S100A14, S100A16,
S100A2, S100A3, S100A4, S100A5, S100A6, S100A9, S100B, S100P, S100PBP, S100Z, S1PR1, S1PR2, S1PR3, S1PR4, S1PR5, SAA4, SAAL1, SAC3D1, SACK1A, SACK1B, SACK1C, SACK1D, SACK1E, SACK1F, SACK1G,
SACK1H, SACM1L, SACS, SAE1, SAFB, SAFB2, SAGE1, SALL1, SALL2, SALL3, SALL4, SAMD10, SAMD11, SAMD12, SAMD13, SAMD14, SAMD15, SAMD3, SAMD4A, SAMD4B, SAMD5, SAMD8, SAMD9, SAMHD1, SAMM50,
SAMSN1, SAMTOR, SANBR, SAP130, SAP18, SAP25, SAP30, SAP30BP, SAP30L, SAPCD1, SAPCD2, SAR1A, SAR1B, SARAF, SARDH, SARM1, SARNP, SARS1, SARS2, SART1, SART3, SASH1, SASH3, SASS6, SAT1,
SAT2, SATB1, SATB2, SATL1, SAV1, SAXO1, SAXO2, SAXO4, SAXO5, SAXO6, SAYSD1, SBDS, SBF1, SBF2, SBK1, SBK2, SBK3, SBNO1, SBNO2, SBSPON, SC5D, SCAF1, SCAF11, SCAF4, SCAF8,
SCAI, SCAMP1, SCAMP2, SCAMP3, SCAMP4, SCAMP5, SCAND1, SCAND3, SCAP, SCAPER, SCARA3, SCARA5, SCARB1, SCARB2, SCARF1, SCARF2, SCCPDH, SCD, SCD5, SCEL, SCFD1, SCFD2, SCG2, SCG3, SCG5,
SCGB1C2, SCGB1D2, SCGB1D4, SCGB2A1, SCGB2A2, SCGB2B2, SCGB3A1, SCGN, SCHIP1, SCIMP, SCIN, SCLT1, SCLY, SCMH1, SCML1, SCML2, SCML4, SCN1A, SCN1B, SCN2A, SCN3A, SCN3B, SCN4A, SCN4B, SCN5A,
SCN7A, SCN8A, SCN9A, SCNM1, SCNN1A, SCNN1B, SCNN1D, SCNN1G, SCO1, SCO2, SCOC, SCP2, SCPEP1, SCRG1, SCRIB, SCRN1, SCRN2, SCRN3, SCRT1, SCT, SCTR, SCUBE1, SCUBE2, SCUBE3, SCX,
SCYGR1, SCYGR3, SCYGR4, SCYL1, SCYL2, SCYL3, SDAD1, SDC1, SDC2, SDC3, SDC4, SDCBP, SDCBP2, SDCCAG8, SDE2, SDF2, SDF2L1, SDF4, SDHA, SDHAF1, SDHAF2, SDHAF3, SDHAF4, SDHB, SDHC,
SDHD, SDK1, SDK2, SDR16C5, SDR39U1, SDR42E1, SDR42E2, SDR9C7, SDS, SDSL, SEC11A, SEC11C, SEC13, SEC14L1, SEC14L2, SEC14L3, SEC14L4, SEC14L5, SEC16A, SEC16B, SEC22A, SEC22B, SEC22C, SEC23A, SEC23B,
SEC23IP, SEC24A, SEC24B, SEC24C, SEC24D, SEC31A, SEC31B, SEC61A1, SEC61A2, SEC61B, SEC61G, SEC62, SEC63, SECISBP2, SECISBP2L, SECTM1, SEH1L, SEL1L, SEL1L2, SEL1L3, SELE, SELENBP1, SELENOF, SELENOH, SELENOI,
SELENOK, SELENOM, SELENON, SELENOO, SELENOP, SELENOS, SELENOT, SELENOV, SELENOW, SELL, SELPLG, SEM1, SEMA3B, SEMA3C, SEMA3D, SEMA3E, SEMA3F, SEMA3G, SEMA4A, SEMA4B, SEMA4C, SEMA4D, SEMA4F, SEMA4G, SEMA5A,
SEMA5B, SEMA6A, SEMA6B, SEMA6C, SEMA7A, SEMG2, SENP1, SENP2, SENP3, SENP3-EIF4A1, SENP5, SENP6, SENP7, SENP8, SEPHS1, SEPHS2, SEPSECS, SEPTIN1, SEPTIN10, SEPTIN11, SEPTIN12, SEPTIN2, SEPTIN3, SEPTIN4, SEPTIN5,
SEPTIN6, SEPTIN7, SEPTIN8, SEPTIN9, SERAC1, SERBP1, SERF2, SERGEF, SERHL2, SERINC1, SERINC2, SERINC3, SERINC4, SERINC5, SERP1, SERPINA1, SERPINA10, SERPINA11, SERPINA12, SERPINA3, SERPINA4, SERPINA5, SERPINA6, SERPINA7, SERPINB1,
SERPINB10, SERPINB11, SERPINB13, SERPINB2, SERPINB5, SERPINB6, SERPINB8, SERPINB9, SERPINC1, SERPIND1, SERPINE1, SERPINE2, SERPINF1, SERPINF2, SERPING1, SERPINH1, SERPINI1, SERPINI2, SERTAD1, SERTAD2, SERTAD3, SERTAD4, SERTM1, SESN1, SESN2,
SESN3, SESTD1, SET, SETBP1, SETD1A, SETD1B, SETD2, SETD3, SETD4, SETD5, SETD6, SETD7, SETD9, SETDB1, SETDB2, SETMAR, SETX, SEZ6, SEZ6L, SEZ6L2, SF1, SF3A1, SF3A2, SF3A3, SF3B1,
SF3B2, SF3B3, SF3B4, SF3B5, SF3B6, SFI1, SFMBT1, SFMBT2, SFN, SFPQ, SFR1, SFRP1, SFRP2, SFRP4, SFRP5, SFSWAP, SFT2D1, SFT2D2, SFT2D3, SFTA2, SFTA3, SFTPA1, SFTPA2, SFTPC, SFTPD,
SFXN1, SFXN2, SFXN3, SFXN4, SFXN5, SGCA, SGCB, SGCE, SGCZ, SGF29, SGIP1, SGK1, SGK2, SGK3, SGMS1, SGMS2, SGO1, SGO2, SGPL1, SGPP1, SGPP2, SGSH, SGSM1, SGSM2, SGSM3,
SGTA, SGTB, SH2B1, SH2B2, SH2B3, SH2D2A, SH2D3A, SH2D3C, SH2D4A, SH2D4B, SH2D5, SH2D6, SH2D7, SH3BGR, SH3BGRL, SH3BGRL2, SH3BGRL3, SH3BP1, SH3BP2, SH3BP4, SH3BP5, SH3BP5L, SH3D19, SH3GL1, SH3GL2,
SH3GL3, SH3GLB1, SH3GLB2, SH3KBP1, SH3PXD2A, SH3PXD2B, SH3RF1, SH3RF2, SH3RF3, SH3TC1, SH3TC2, SH3YL1, SHANK1, SHANK2, SHANK3, SHARPIN, SHB, SHBG, SHC1, SHC2, SHC3, SHC4, SHCBP1, SHCBP1L, SHD,
SHE, SHF, SHFL, SHH, SHISA3, SHISA4, SHISA5, SHISA6, SHISA9, SHISAL2A, SHKBP1, SHLD1, SHLD2, SHLD3, SHMT1, SHMT2, SHOC1, SHOC2, SHOX, SHOX2, SHPK, SHPRH, SHQ1, SHROOM1, SHROOM2,
SHROOM3, SHROOM4, SHTN1, SIAE, SIAH1, SIAH2, SIAH3, SIDT1, SIDT2, SIGIRR, SIGLEC12, SIGLEC15, SIGMAR1, SIK2, SIK3, SIKE1, SIL1, SIM1, SIM2, SIMC1, SIN3A, SIN3B, SINHCAF, SIPA1, SIPA1L1,
SIPA1L2, SIPA1L3, SIRAL1, SIRAL2, SIRPA, SIRPB2, SIRPD, SIRT1, SIRT2, SIRT3, SIRT4, SIRT5, SIRT6, SIRT7, SIVA1, SIX1, SIX2, SIX3, SIX4, SIX5, SIX6, SKA1, SKA2, SKA3, SKAP1,
SKAP2, SKI, SKIC2, SKIC3, SKIC8, SKIDA1, SKIL, SKOR1, SKOR2, SKP1, SKP2, SLA, SLA2, SLAIN1, SLAIN2, SLAMF1, SLAMF8, SLAMF9, SLBP, SLC10A2, SLC10A3, SLC10A4, SLC10A7, SLC11A1, SLC11A2,
SLC12A1, SLC12A2, SLC12A4, SLC12A5, SLC12A6, SLC12A7, SLC12A8, SLC12A9, SLC13A2, SLC13A3, SLC13A4, SLC13A5, SLC14A1, SLC14A2, SLC15A2, SLC15A3, SLC15A4, SLC16A1, SLC16A10, SLC16A11, SLC16A13, SLC16A14, SLC16A2, SLC16A3, SLC16A4,
SLC16A5, SLC16A6, SLC16A7, SLC16A9, SLC17A1, SLC17A2, SLC17A3, SLC17A4, SLC17A5, SLC17A6, SLC17A7, SLC17A8, SLC17A9, SLC18A2, SLC18A3, SLC18B1, SLC19A1, SLC19A2, SLC19A3, SLC1A1, SLC1A2, SLC1A3, SLC1A4, SLC1A5, SLC20A1,
SLC20A2, SLC22A10, SLC22A11, SLC22A12, SLC22A14, SLC22A15, SLC22A16, SLC22A17, SLC22A2, SLC22A23, SLC22A3, SLC22A31, SLC22A4, SLC22A5, SLC22A7, SLC22A8, SLC22A9, SLC23A1, SLC23A2, SLC23A3, SLC24A1, SLC24A2, SLC24A3, SLC24A4, SLC25A1,
SLC25A10, SLC25A11, SLC25A12, SLC25A13, SLC25A14, SLC25A15, SLC25A16, SLC25A17, SLC25A18, SLC25A19, SLC25A20, SLC25A21, SLC25A22, SLC25A23, SLC25A24, SLC25A25, SLC25A26, SLC25A27, SLC25A28, SLC25A29, SLC25A3, SLC25A30, SLC25A32, SLC25A33, SLC25A34,
SLC25A35, SLC25A36, SLC25A37, SLC25A38, SLC25A39, SLC25A4, SLC25A40, SLC25A42, SLC25A43, SLC25A44, SLC25A45, SLC25A46, SLC25A47, SLC25A48, SLC25A5, SLC25A51, SLC25A53, SLC25A6, SLC26A1, SLC26A10P, SLC26A11, SLC26A2, SLC26A3, SLC26A4, SLC26A5,
SLC26A6, SLC26A7, SLC27A1, SLC27A2, SLC27A3, SLC27A4, SLC27A5, SLC27A6, SLC28A1, SLC29A1, SLC29A2, SLC29A3, SLC29A4, SLC2A1, SLC2A10, SLC2A11, SLC2A12, SLC2A13, SLC2A14, SLC2A2, SLC2A3, SLC2A4, SLC2A4RG, SLC2A5, SLC2A6,
SLC2A8, SLC2A9, SLC30A1, SLC30A10, SLC30A2, SLC30A3, SLC30A4, SLC30A5, SLC30A6, SLC30A7, SLC30A9, SLC31A1, SLC31A2, SLC32A1, SLC33A1, SLC33A2, SLC34A1, SLC34A2, SLC34A3, SLC35A1, SLC35A2, SLC35A3, SLC35A4, SLC35A5, SLC35B1,
SLC35B2, SLC35B3, SLC35B4, SLC35C1, SLC35D1, SLC35D2, SLC35D3, SLC35D4, SLC35E1, SLC35E2A, SLC35E2B, SLC35E3, SLC35E4, SLC35F1, SLC35F2, SLC35F3, SLC35F5, SLC35F6, SLC35G1, SLC35G2, SLC35G6, SLC35H1, SLC36A1, SLC36A3, SLC36A4,
SLC37A1, SLC37A2, SLC37A3, SLC38A1, SLC38A10, SLC38A11, SLC38A12, SLC38A2, SLC38A3, SLC38A4, SLC38A5, SLC38A6, SLC38A7, SLC38A8, SLC38A9, SLC39A1, SLC39A10, SLC39A11, SLC39A13, SLC39A14, SLC39A2, SLC39A3, SLC39A4, SLC39A5, SLC39A6,
SLC39A7, SLC39A8, SLC39A9, SLC3A2, SLC40A1, SLC41A1, SLC41A2, SLC41A3, SLC43A1, SLC43A2, SLC43A3, SLC44A1, SLC44A2, SLC44A3, SLC44A4, SLC45A1, SLC45A2, SLC45A3, SLC45A4, SLC46A1, SLC46A2, SLC46A3, SLC47A1, SLC47A2, SLC48A1,
SLC49A3, SLC49A4, SLC4A10, SLC4A11, SLC4A1AP, SLC4A2, SLC4A3, SLC4A4, SLC4A5, SLC4A7, SLC4A8, SLC4A9, SLC50A1, SLC51A, SLC51B, SLC52A2, SLC52A3, SLC5A1, SLC5A10, SLC5A11, SLC5A2, SLC5A3, SLC5A5, SLC5A6, SLC5A7,
SLC5A9, SLC60A1, SLC60A2, SLC61A1, SLC66A1, SLC66A1LP, SLC66A2, SLC66A3, SLC67A1, SLC67A1-AS, SLC67A2, SLC68A1, SLC6A1, SLC6A11, SLC6A12, SLC6A13, SLC6A14, SLC6A15, SLC6A16, SLC6A17, SLC6A18, SLC6A19, SLC6A2, SLC6A20, SLC6A3,
SLC6A4, SLC6A6, SLC6A8, SLC6A9, SLC71A1, SLC71A2, SLC71A3P, SLC75A1, SLC7A1, SLC7A10, SLC7A11, SLC7A2, SLC7A3, SLC7A4, SLC7A5, SLC7A6, SLC7A6OS, SLC7A7, SLC7A8, SLC7A9, SLC8A2, SLC8A3, SLC8B1, SLC9A1, SLC9A2,
SLC9A4, SLC9A5, SLC9A6, SLC9A7, SLC9A8, SLC9A9, SLC9B1, SLC9B2, SLC9C1, SLC9C2, SLC9D1, SLCO1B3, SLCO1C1, SLCO2A1, SLCO2B1, SLCO3A1, SLCO4A1, SLCO4C1, SLCO5A1, SLCO6A1, SLF1, SLF2, SLFN11, SLFN12, SLFN12L,
SLFN13, SLFN5, SLFNL1, SLIRP, SLIRP-OT1, SLIT1, SLIT2, SLIT3, SLITRK3, SLITRK4, SLITRK5, SLITRK6, SLK, SLMAP, SLPI, SLTM, SLU7, SLURP1, SLURP2, SLX4, SLX4IP, SLX9, SMAD1, SMAD2, SMAD3,
SMAD4, SMAD5, SMAD6, SMAD7, SMAD9, SMAGP, SMAP1, SMAP2, SMARCA1, SMARCA2, SMARCA4, SMARCA5, SMARCAD1, SMARCAL1, SMARCB1, SMARCC1, SMARCC2, SMARCD1, SMARCD2, SMARCD3, SMARCE1, SMC1A, SMC1B, SMC2, SMC3,
SMC4, SMC5, SMC6, SMCHD1, SMCO1, SMCO2, SMCO4, SMCR8, SMDT1, SMG1, SMG5, SMG6, SMG7, SMG8, SMG9, SMIM1, SMIM10, SMIM10L1, SMIM10L2A, SMIM10L2B, SMIM11, SMIM11B, SMIM12, SMIM13, SMIM14,
SMIM15, SMIM19, SMIM20, SMIM22, SMIM24, SMIM26, SMIM29, SMIM30, SMIM31, SMIM32, SMIM33, SMIM35, SMIM41, SMIM5, SMIM7, SMIM8, SMKR1, SMLR1, SMNDC1, SMO, SMOC1, SMOC2, SMOX, SMPD1, SMPD2,
SMPD3, SMPD4, SMPDL3A, SMPDL3B, SMS, SMTN, SMTNL2, SMU1, SMUG1, SMURF1, SMURF2, SMYD2, SMYD3, SMYD4, SMYD5, SNAI1, SNAI2, SNAI3, SNAP23, SNAP25, SNAP29, SNAP47, SNAP91, SNAPC1, SNAPC2,
SNAPC3, SNAPC4, SNAPC5, SNAPIN, SNCAIP, SNCB, SNCG, SND1, SNED1, SNF8, SNIP1, SNN, SNORC, SNPH, SNRK, SNRNP200, SNRNP25, SNRNP27, SNRNP35, SNRNP40, SNRNP48, SNRNP70, SNRPA, SNRPA1, SNRPB,
SNRPB2, SNRPC, SNRPD1, SNRPD2, SNRPD3, SNRPE, SNRPF, SNRPG, SNRPN, SNTA1, SNTB1, SNTB2, SNTG1, SNTG2, SNTN, SNU13, SNUPN, SNURF, SNW1, SNX1, SNX10, SNX11, SNX12, SNX13, SNX14,
SNX15, SNX16, SNX17, SNX18, SNX19, SNX2, SNX21, SNX22, SNX24, SNX25, SNX27, SNX29, SNX3, SNX30, SNX31, SNX32, SNX33, SNX4, SNX5, SNX6, SNX7, SNX8, SNX9, SOAT1, SOAT2,
SOBP, SOCS1, SOCS2, SOCS3, SOCS4, SOCS5, SOCS6, SOCS7, SOD1, SOD2, SOD3, SOFU1, SOHLH2, SON, SORBS1, SORBS2, SORBS3, SORCS1, SORCS2, SORCS3, SORD, SORL1, SORT1, SOS1, SOS2,
SOST, SOWAHA, SOWAHB, SOWAHC, SOWAHD, SOX1, SOX11, SOX12, SOX13, SOX14, SOX17, SOX18, SOX2, SOX21, SOX3, SOX30, SOX5, SOX6, SOX7, SOX8, SOX9, SP1, SP100, SP110, SP140,
SP140L, SP2, SP3, SP4, SP5, SP6, SP7, SP8, SP9, SPA17, SPAAR, SPACA4, SPACA5, SPACA6, SPACA7, SPACA9, SPACDR, SPAG1, SPAG16, SPAG17, SPAG4, SPAG5, SPAG6, SPAG7, SPAG8,
SPAG9, SPAM1, SPARC, SPARCL1, SPART, SPAST, SPATA1, SPATA12, SPATA13, SPATA17, SPATA18, SPATA2, SPATA20, SPATA24, SPATA2L, SPATA31A6, SPATA31G1, SPATA31H1, SPATA32, SPATA33, SPATA4, SPATA45, SPATA6, SPATA6L, SPATA7,
SPATA9, SPATC1, SPATC1L, SPATS1, SPATS2, SPATS2L, SPC24, SPC25, SPCS1, SPCS2, SPCS3, SPDEF, SPDL1, SPDYA, SPDYC, SPDYE3, SPECC1, SPECC1L, SPEF1, SPEF2, SPEG, SPEN, SPESP1, SPG11, SPG21,
SPG7, SPHK1, SPHK2, SPHKAP, SPI1, SPICE1, SPIDR, SPIN1, SPIN2B, SPIN3, SPIN4, SPINDOC, SPINK13, SPINK2, SPINK4, SPINK5, SPINK9, SPINT1, SPINT2, SPIRE1, SPIRE2, SPMAP2L, SPMIP10, SPMIP3, SPMIP4,
SPMIP5, SPMIP6, SPMIP8, SPN, SPNS1, SPNS2, SPNS3, SPO11, SPOCD1, SPOCK1, SPOCK2, SPON1, SPON2, SPOP, SPOPL, SPOUT1, SPP1, SPPL2A, SPPL2B, SPPL3, SPR, SPRED1, SPRED2, SPRED3, SPRING,
SPRR1B, SPRR2A, SPRR2D, SPRR3, SPRR4, SPRTN, SPRY1, SPRY2, SPRY3, SPRY4, SPRYD3, SPRYD4, SPRYD7, SPSB1, SPSB2, SPSB3, SPSB4, SPTA1, SPTAN1, SPTB, SPTBN1, SPTBN2, SPTBN4, SPTBN5, SPTLC1
